Organism: Homo sapiens
Source: Harmonizome dataset PFOCR Pathway Figure Associations 2023
Set type: pathway

Genes (11):
- ABCC1 (ATP binding cassette subfamily C member 1 (ABCC1 blood group))
- AOX1 (aldehyde oxidase 1)
- BACH1 (BTB domain and CNC homolog 1)
- CAT (catalase)
- CBR1 (carbonyl reductase 1)
- GCLC (glutamate-cysteine ligase catalytic subunit)
- GCLM (glutamate-cysteine ligase modifier subunit)
- GPX2 (glutathione peroxidase 2)
- GSR (glutathione-disulfide reductase)
- PRDX1 (peroxiredoxin 1)
- PRDX6 (peroxiredoxin 6)

Set: PMC2874439__F3
Schematic representing the significant changes in gene expression in the lung of Keap1Δ2-3/Δ2-3;CctCre+ mice compared with Keap1flox/flox mice (Pathway Figure Optical Character Recognition, )
Study: PMC2874439
Link: https://pfocr.wikipathways.org/figures/PMC2874439__F3.html
